GO term: cellular response to temperature stimulus
Species: Sus scrofa
Database: Gene Ontology annotations
Description: Any process that results in a change in state or activity of a cell (in terms of movement, secretion, enzyme production, gene expression, etc.) as a result of a temperature stimulus.
Identifier: GO:0071502
Synonyms: cellular response to thermal stimulus
Parent terms: is a response to temperature stimulus
Aspect: biological process
Evidence codes: IEA electronic annotation

Genes annotated directly (1):
- TRPM2 (transient receptor potential cation channel subfamily M member 2): involved in, IEA
